eif3c
Homo sapiens, Harmonizome dataset GeneRIF Biological Term Annotations

eukaryotic translation initiation factor 3, subunit C.  (NCBI Entrez Gene Database, 8663)

Set type: biological term
Association: gene-biological term associations from literature-supported statements describing functions of genes
Measurement: association by literature curation

Genes (7):
EIF4G1, NF2, EIF3E, EIF3A, HSP90AA1, EIF3D, EIF3C
